neurofilament
Gallus gallus, Gene Ontology annotations

A type of intermediate filament found in the core of neuronal axons. Neurofilaments are heteropolymers composed of three type IV polypeptides: NF-L, NF-M, and NF-H (for low, middle, and high molecular weight). Neurofilaments are responsible for the radial growth of an axon and determine axonal diameter.

Identifier: GO:0005883
Synonyms: type IV intermediate filament
Parent terms: is a intermediate filament; part of cytoplasm
Aspect: cellular component
Evidence codes: IBA biological aspect of ancestor; IEA electronic annotation

Genes annotated directly (1):
- NEFH (neurofilament heavy polypeptide): is active in, IBA | located in, IEA

Genes annotated directly: located in, IEA (4):
A0A8V0ZNK1 CLDN11 LDLRAP1 NEFL
